Relations of Homo sapiens RAPGEF3 in curated interaction databases, through Pathway Commons

RAPGEF3 interacts with ADAP1 (HPRD) [PMID 12565890]; ANAPC10 (HPRD) [PMID 15456888, 16055720]; AP1M1 (BioGRID) [PMID 32296183]; AP2B1 (BioGRID) [PMID 25416956]; APBB1 (HPRD) [PMID 16055720]; ARID1A (HPRD) [PMID 16055720]; CCDC85B (HPRD) [PMID 16189514]; CCT2 (HPRD) [PMID 16055720]; CCT4 (HPRD) [PMID 16055720]; CCT7 (HPRD) [PMID 16055720]; DAPK1 (IntAct/BioGRID) [PMID 29513927]; DDX6 (BioGRID) [PMID 32296183]; EXOC8 (BioGRID) [PMID 32296183]; GAS7 (HPRD) [PMID 16055720]; IFITM3 (HPRD) [PMID 11500380, 16055720]; ITCH (HPRD) [PMID 16055720]; KPNB1 (BioGRID) [PMID 20547757]; MAP1A (HPRD) [PMID 15202935]; NUP205 (BioGRID) [PMID 20547757]; NUP98 (BioGRID) [PMID 20547757]; OARD1 (BioGRID) [PMID 32296183]; PDE3B (IntAct) [PMID 21393242]; PIK3R6 (IntAct) [PMID 21393242]; PNMA1 (BioGRID) [PMID 25416956]; PRPF40A (HPRD) [PMID 16055720].
RAPGEF3 interacts with RAB1B (IntAct) [PMID 24605759]; RAN (BioGRID) [PMID 20547757]; RANBP2 (BioGRID) [PMID 20547757, 21670213]; RAP1A (BIND/BioGRID) [PMID 10777494, 15856025]; RAP1B (IntAct) [PMID 18692051]; RAP2A (BioGRID) [PMID 10777494]; RIGI (BioGRID) [PMID 32513696]; RRAS2 (HPRD) [PMID 12384139]; SF3A1 (HPRD) [PMID 8022796, 11500380, 16055720]; SF3A2 (HPRD) [PMID 11500380, 16055720]; SF3B1 (HPRD) [PMID 16055720]; SF3B3 (HPRD) [PMID 11500380, 16055720]; SF3B4 (HPRD) [PMID 11500380, 16055720]; SMARCC1 (HPRD) [PMID 16055720]; SMARCC2 (HPRD) [PMID 16055720]; SMARCE1 (HPRD) [PMID 16055720]; SREK1 (HPRD) [PMID 14559993]; TGFB1 (BioGRID) [PMID 32296183]; TIPARP (BioGRID) [PMID 35439318]; U2AF1 (HPRD) [PMID 11533230]; UFSP1 (BioGRID) [PMID 32296183]; WBP4 (HPRD) [PMID 16055720]; ZRANB1 (BioGRID) [PMID 32296183].